SRP-dependent cotranslational protein targeting to membrane
Candida parapsilosis CDC317, Gene Ontology annotations

The targeting of proteins to a membrane that occurs during translation and is dependent upon two key components, the signal-recognition particle (SRP) and the SRP receptor. SRP is a cytosolic particle that transiently binds to the endoplasmic reticulum (ER) signal sequence in a nascent protein, to the large ribosomal unit, and to the SRP receptor in the ER membrane.

Identifier: GO:0006614
Synonyms: SRP-dependent cotranslational membrane targeting; SRP-dependent cotranslational protein-membrane targeting
Parent terms: is a cotranslational protein targeting to membrane; is a protein targeting to ER
Aspect: biological process
Evidence codes: IEA electronic annotation

Genes annotated directly (2):
- CPAR2_101840 (RNA-binding signal recognition particle subunit): acts upstream of or within, IEA
- SRP101 (Signal recognition particle receptor subunit alpha): acts upstream of or within, IEA
